GOBP_COLLAGEN_ACTIVATED_SIGNALING_PATHWAY
Homo sapiens, MSigDB 2026.2.Hs, GO biological process

collagen-activated signaling pathway

Exact source: GO:0038065

Members (10):
UBASH3B, JAK2, ITGA2, COL4A2, ITGA11, GP6, DDR2, OSCAR, COL4A6, DDR1
